Gene set: amoeba
Species: Homo sapiens
Database: Harmonizome dataset TISSUES Text-mining Tissue Protein Expression Evidence Scores
Description: Any of various one-celled aquatic or parasitic protozoans of the genus amoeba or related genera, having no definite form and consisting of a mass of protoplasm containing one or more nuclei surrounded by a flexible outer membrane. It moves by means of pseudopods. (BRENDA Tissue and Enzyme Source Ontology, BTO_0005312)
Set type: tissue
Association: protein-tissue associations from automated text-mining of biomedical literature
Measurement: association by text-mining

Genes (48):
- SCP2D1 (SCP2 sterol binding domain containing 1)
- STOML1 (stomatin like 1)
- CARS2 (cysteinyl-tRNA synthetase 2, mitochondrial)
- HSDL2 (hydroxysteroid dehydrogenase like 2)
- MARS2 (methionyl-tRNA synthetase 2, mitochondrial)
- ENTREP3 (endosomal transmembrane epsin interactor 3)
- CNN2 (calponin 2)
- SRM (spermidine synthase)
- NBR1 (NBR1 autophagy cargo receptor)
- CAD (carbamoyl-phosphate synthetase 2, aspartate transcarbamylase, and dihydroorotase)
- LTF (lactotransferrin)
- SUCLG1 (succinate-CoA ligase GDP/ADP-forming subunit alpha)
- FGB (fibrinogen beta chain)
- HSD17B4 (hydroxysteroid 17-beta dehydrogenase 4)
- YARS1 (tyrosyl-tRNA synthetase 1)
- METAP2 (methionyl aminopeptidase 2)
- HDAC7 (histone deacetylase 7)
- STING1 (stimulator of interferon response cGAMP interactor 1)
- DISC1 (DISC1 scaffold protein)
- NME1 (NME/NM23 nucleoside diphosphate kinase 1)
- PPAN (peter pan homolog)
- FDFT1 (farnesyl-diphosphate farnesyltransferase 1)
- PTK2 (protein tyrosine kinase 2)
- PARD6A (par-6 family cell polarity regulator alpha)
- SCP2 (sterol carrier protein 2)
- CARS1 (cysteinyl-tRNA synthetase 1)
- MARS1 (methionyl-tRNA synthetase 1)
- TDH (L-threonine dehydrogenase (pseudogene))
- PKN1 (protein kinase N1)
- AURKB (aurora kinase B)
- PFN2 (profilin 2)
- PAK1 (p21 (RAC1) activated kinase 1)
- CA3 (carbonic anhydrase 3)
- ODC1 (ornithine decarboxylase 1)
- IDH1 (isocitrate dehydrogenase (NADP(+)) 1)
- PLEK (pleckstrin)
- MRC1 (mannose receptor C-type 1)
- IDH2 (isocitrate dehydrogenase (NADP(+)) 2)
- TTN (titin)
- ACP3 (acid phosphatase 3)
- CA2 (carbonic anhydrase 2)
- HRAS (HRas proto-oncogene, GTPase)
- TF (transferrin)
- CXCL9 (C-X-C motif chemokine ligand 9)
- TXN (thioredoxin)
- PFKM (phosphofructokinase, muscle)
- CR1 (complement C3b/C4b receptor 1 (Knops blood group))
- DECR1 (2,4-dienoyl-CoA reductase 1)
